Relations of Homo sapiens TBC1D22A in curated interaction databases, through Pathway Commons

TBC1D22A interacts with ACBD3 (IntAct/BioGRID) [PMID 23572552, 26186194, 28514442, 33961781]; ACSL4 (IntAct/BioGRID) [PMID 26186194, 28514442, 33961781]; AMBRA1 (BioGRID) [PMID 26186194]; ARFGEF1 (BioGRID) [PMID 26186194]; BIRC6 (BioGRID) [PMID 26186194]; CERK (IntAct/BioGRID) [PMID 26496610]; CTSV (BioGRID) [PMID 33961781]; DNAJB4 (IntAct/BioGRID) [PMID 26186194, 28514442, 33961781]; DNAJB5 (IntAct/BioGRID) [PMID 26186194, 28514442, 33961781]; DPY30 (IntAct) [PMID 23572552]; EFNB3 (IntAct/BioGRID) [PMID 26186194, 28514442, 33961781]; EIF3M (IntAct) [PMID 23572552]; EPHA4 (IntAct/BioGRID) [PMID 26186194, 28514442, 33961781]; EXOG (IntAct/BioGRID) [PMID 26186194, 28514442, 33961781]; FDXR (IntAct/BioGRID) [PMID 26186194, 28514442, 33961781]; FLYWCH2 (IntAct/BioGRID) [PMID 26186194, 28514442, 33961781]; HNRNPL (BioGRID) [PMID 28611215]; HSPA1L (BioGRID) [PMID 26186194]; KIRREL1 (IntAct/BioGRID) [PMID 26186194, 28514442, 33961781]; METTL13 (BioGRID) [PMID 26186194, 33961781]; MICU1 (IntAct/BioGRID) [PMID 26186194, 28514442, 33961781]; MICU2 (IntAct/BioGRID) [PMID 26186194, 28514442, 33961781]; NDUFV1 (IntAct) [PMID 32814053]; NECTIN2 (IntAct/BioGRID) [PMID 26186194, 28514442, 33961781]; PA2G4 (IntAct) [PMID 23572552].
TBC1D22A interacts with PEX1 (IntAct) [PMID 32814053]; PRKN (BioGRID) [PMID 35256949, 35509820]; QSOX2 (BioGRID) [PMID 26186194]; RAB7A (BioGRID) [PMID 34432599]; RPA1 (IntAct) [PMID 23572552]; RPA2 (IntAct) [PMID 23572552]; RPA3 (IntAct) [PMID 23572552]; STT3B (IntAct/BioGRID) [PMID 30021884]; SUPT6H (IntAct/BioGRID) [PMID 26186194, 28514442, 33961781]; TACSTD2 (BioGRID) [PMID 33961781]; TBC1D22B (IntAct/BioGRID) [PMID 28514442, 33961781]; TGOLN2 (IntAct/BioGRID) [PMID 29568061]; TTR (IntAct) [PMID 32814053]; VPS26A (IntAct) [PMID 23572552]; VPS35 (IntAct) [PMID 23572552]; WFS1 (IntAct) [PMID 32814053]; YWHAB (IntAct/BioGRID) [PMID 24255178].